Organism: Bos taurus
Source: Gene Ontology annotations
Aspect: biological process
Evidence codes: IEA electronic annotation

Genes annotated directly (1):
- RAMP2 (receptor activity modifying protein 2): involved in, IEA

GO term: amylin receptor 2 signaling pathway
The series of molecular signals initiated by an extracellular amylin, or another ligand, combining with an amylin receptor 2 (AMY2), a G protein-coupled receptor complex, on the surface of the target cell. The AMY2 signaling pathway can also be initiated by adrenomedullin (AM/ADM).
Identifier: GO:0150060
Synonyms: AMY2 signaling pathway
Parent terms: is a amylin receptor signaling pathway
